Organism: Homo sapiens
Source: Harmonizome dataset Roadmap Epigenomics Histone Modification Site Profiles
Set type: histone modification site profile
Association: gene-histone modification site profile associations by modification of histone near gene in cell or tissue
Measurement: histone DNA-binding by ChIP-seq

Genes (471):
ABCC13, ABCC3, ABHD12B, ACADL, ACP5, ACSL4, ADAM12, ADAM30, ADAMTS20, ADGRE3, ADGRG6, AKAIN1, AKR1B10, AKR7L, ALOX12, ALOX15P1, ALX1, AMBP, AMPH, ANKRD1, ANKRD36BP2, ANKRD55, ANO2, ANO3, APOE,
AQP10, AQP8, ARHGAP24, ARHGAP25, ARHGAP8, ARMCX3, ART1, ASPDH, AVPR1A, AZU1, BCRP2, BEND4, BHLHA15, BICC1, BMP3, BRINP2, BRINP3, BSND, C2orf66, C6orf141, CA3, CACNA1S, CADPS, CAMK2B, CASKIN1,
CBLN2, CCDC175, CCDC181, CD164L2, CD244, CD34, CD48, CD8B, CDC27, CDCA7, CDH18, CDH7, CDO1, CEND1, CER1, CFAP95, CGA, CHDH, CHI3L1, CKM, CLCN5, CLDN11, CLDN2, CLDN3, CLDN9,
CLMB, CMTM8, CNTNAP4, COL11A1, COL2A1, COL9A2, COL9A3, COX6B2, COXFA4L3, CPE, CPNE4, CPNE5, CPT1C, CRACDL, CRHR2, CTHRC1, CTNNA2, CTXN2, CYGB, CYMP, CYYR1, DAW1, DBH, DDX53, DGAT2L6,
DGCR5, DGKG, DHDH, DIRAS1, DPP6, EBF3, EFHB, EFNA5, EGFL7, EGR4, ELOVL2, EMILIN2, ENPP5, EPB41L4A, EPCAM, F2RL1, FAM131C, FAM138D, FAM50A, FBXL8, FBXO41, FEZF1, FFAR2, FGD1, FGF20,
FGFBP1, FGFR4, FLI1, FLJ43879, FOLR3, FREM2, FRMD3, FRMD4B, FUT9, GABBR2, GABRG3, GAL, GALNT16, GALNTL6, GALP, GAS7, GBA3, GCKR, GDF3, GDNF, GH1, GIPC3, GLB1L3, GLRA2, GNA14,
GNG13, GNLY, GPR149, GPR37L1, GPR83, GPR88, GPRC5A, GREB1, GREM2, GRIK1, GRM1, GRM3, GRM6, GSG1L, GSPT2, H1-5, H2AC2P, H2BW1, HAGHL, HECW2, HES2, HID1, HJV, HS3ST3B1, HS3ST4,
HSPA7, HTR1B, IL11, IL12B, IL13, IL17RB, IL1RAPL1, IL20RA, IL2RB, IL36B, IL5RA, ILDR1, INSYN2B, IQCF1, IQGAP2, IRAK3, ISM2, ITGA4, ITGA8, ITGAL, ITIH2, ITM2A, JHY, KAZN, KCNA4,
KCNAB1, KCNAB3, KCNC2, KCNH8, KCNIP4, KCNK13, KCNV1, KLHDC7B, KLHL1, KLK1, KRTAP4-12, KRTAP4-8, KRTAP5-10, KRTAP5-3, L3MBTL1, LCE1A, LCN9, LDLR, LHX5, LILRA4, LILRB4, LINC00239, LINC00323, LINC01555, LMO3,
LMTK3, LOC100128682, LOC100132891, LOC100507424, LOC100631378, LOC283038, LOC407835, LOC440461, LOC441204, LOC494141, LOC644145, LOC653486, LOC728989, LPAR2, LPAR4, LRP1B, LRRC18, LRRC3B, LRRK1, LRRTM4, LYPD1, LYPD5, M1AP, MAGEE1, MAGEL2,
MAL2, MAOA, MAPK13, MARCHF1, MARCHF11, MARK2P9, MATK, MEGF6, MEOX2, MESP1, MFAP2, MIR1247, MIR146B, MIR219A2, MIR3147, MIR346, MIR3690, MIR3978, MIR4436A, MIR4739, MIR4801, MIR485, MIR518A2, MIR520E, MIR524,
MIR548W, MIR609, MIR646HG, MIR668, MISP, MLNR, MMP20, MNX1, MOGAT1, MOS, MTMR8, MYBPH, MYCL, MYL10, NALF1, NANOG, NAP1L6P, NAT16, NCAM1, NETO1, NKX6-2, NLRP12, NMBR, NOBOX, NODAL,
NPFFR2, NPNT, NPTX1, NPW, NRCAM, NRG3, NTRK3, NUDT10, NUP210P1, OCA2, OLFM3, OR1E1, OR1J1, OR1M1, OR5AU1, OR7G3, OXGR1, PAMR1, PAX6, PCDH17, PCDHA3, PCDHB2, PCDHB3, PDE1C, PDE3B,
PDGFRA, PF4V1, PGAP4, PGLYRP4, PGR, PHF6, PIGA, PIK3AP1, PKP1, PLCXD3, PLEKHA7, PLEKHD1, PLEKHG6, PNPLA5, PPARG, PPM1N, PRAG1, PRG4, PRICKLE3, PRODH, PRR35, PRRX2, PRSS1, PSMA1, PTGER3,
PTK7, PYCARD, RAB3C, RADIL, RAET1G, RASEF, RASL10A, RBBP8NL, RD3, REM1, RFPL1S, RGS7, RHOXF1, RNASE1, RNF126P1, RNF175, ROCK1P1, RPRML, RTBDN, RTL4, S100A7, S100B, SAGE1, SALL2, SCEL,
SCGB1C1, SCML4, SCTR, SFRP2, SH2D1B, SH2D3A, SHISAL2A, SIX4, SKOR1, SLC16A12, SLC16A5, SLC16A9, SLC1A3, SLC27A2, SLC2A14, SLC34A2, SLC34A3, SLC35F1, SLC35F3, SLC44A5, SLC47A1, SLC66A1LP, SLC7A10, SLC7A14, SLC8A3,
SLFN13, SLITRK1, SLITRK5, SMIM45, SMPDL3B, SNORD61, SNX16, SNX22, SORCS2, SPAG17, SPATA8, SPATC1L, SPO11, SPOCK2, ST6GALNAC1, ST8SIA6, STPG3, SULT1C2, SV2C, SYT1, TAT, TBC1D8B, TBXT, TCL1B, TEX36,
TF, TFAP2E, TFCP2L1, TGIF1, TLL2, TM6SF2, TMC4, TMEM176B, TMEM229A, TMEM255B, TOP1P2, TOR4A, TPBG, TRADD, TREM1, TRIB3, TRPA1, TRPC6, TSPAN33, TSR2, TTLL10, TUBA8, TVP23A, UGT1A6, UGT8,
UHRF1, UNC5C, UPK2, USP43, USP51, UXT, VAV3, VSNL1, VWDE, WBP2NL, WFDC1, WNT7A, XDH, YPEL4, ZCCHC13, ZFYVE28, ZMAT4, ZNF114, ZNF232, ZNF833P, ZSCAN18

Gene set: H3K27me3_Stomach Smooth Muscle
